Organism: Sus scrofa
Source: miEAA, miRBase Seed family mature

microRNAs (4):
- ssc-miR-181a
- ssc-miR-181b
- ssc-miR-181c
- ssc-miR-181d-5p

microRNA set: ACAUUCA
